Disease: Early cirrhosis
Species: Homo sapiens
Database: DisGeNET, all sources
UMLS: C1299579
Class: Disease or Syndrome

Score below 0.1, mostly text-mined (6):
ALB, TLX2, NOS3, PECAM1, ABHD5, IL34
